# Rab GTPase binding (GO:0017137)

Organism: Caenorhabditis elegans
Source: WormEnrichr library GO Molecular Function GeneRIF
Set type: genes linked to the term through PubMed papers that mention both

Genes (79):
- rab-35 (Ras-related protein Rab-35)
- vps-33.1 (Vacuolar protein sorting-associated protein 33A)
- dyrb-1 (Dynein light chain roadblock)
- cdc-42 (Cell division control protein 42 homolog)
- glo-4 (X-linked retinitis pigmentosa GTPase regulator homolog)
- sec-10 (Exocyst complex component 5)
- dma-1 (LRRCT domain-containing protein)
- rab-6.2 (Ras-related protein rab-6.2)
- rab-7 (Ras-related protein Rab-7a)
- tbc-8 (Rab GTPase-activating protein tbc-8)
- rab-3 (Ras-related protein Rab-3)
- sorf-1 (Suppressor of organelle fusion 1)
- vps-33.2 (Vacuolar protein sorting-associated protein 33B)
- unc-73 (CRAL-TRIO domain-containing protein;DH domain-containing protein;Rho guanine nucleotide exchange factor 26;Triple functional domain protein)
- vps-34 (Phosphatidylinositol 3-kinase catalytic subunit type 3)
- ifta-2 (Intraflagellar transport associated protein 2)
- sid-5 (Systemic RNA interference defective protein 5)
- rab-8 (Ras-related protein Rab-8A)
- lrk-1 (Leucine-rich repeat serine/threonine-protein kinase 1)
- vab-1 (Ephrin receptor 1)
- aex-3 (MAP kinase-activating death domain protein)
- rab-28 (Ras-related protein Rab-28)
- madd-3 (Protein kinase domain-containing protein;putative dual specificity protein kinase madd-3)
- haf-9 (ABC-type antigen peptide transporter)
- gop-1 (Protein CLEC16A homolog)
- haf-4 (ABC-type antigen peptide transporter)
- eat-17 (Rab GTPase-activating protein eat-17)
- rab-5 (small monomeric GTPase)
- M57.2 (Geranylgeranyl transferase type-2 subunit alpha;Protein geranylgeranyltransferase type II)
- bar-1 (Beta-catenin/armadillo-related protein 1)
- ced-1 (Cell death abnormality protein 1)
- mtm-1 (Phosphatidylinositol-3,5-bisphosphate 3-phosphatase mtm-1)
- wsp-1 (CRIB domain-containing protein)
- ced-10 (Ras-related protein ced-10)
- mrp-4 (Multidrug resistance-associated protein 1)
- ehbp-1 (EH domain-binding protein 1)
- sand-1 (Vacuolar fusion protein MON1 homolog)
- unc-57 (Endophilin-A homolog)
- rei-1 (Guanine nucleotide exchange factor rei-1)
- ccz-1 (Vacuolar fusion protein CCZ1 homolog)
- rsf-1 (Ras association domain-containing protein 1 homolog)
- par-5 (14-3-3 domain-containing protein;14-3-3-like protein 1)
- gdi-1 (Rab GDP dissociation inhibitor)
- lst-4 (PX domain-containing protein;Sorting nexin lst-4)
- rbg-3 (Rab-GAP TBC domain-containing protein)
- unc-116 (Kinesin heavy chain)
- aex-6 (small monomeric GTPase)
- arl-8 (ADP-ribosylation factor-like protein 8B)
- dyn-1 (Dynamin)
- unc-108 (Ras-related protein Rab-2)
- mir-1 (ncRNA)
- cnt-1 (ANK_REP_REGION domain-containing protein;Arf-GAP with coiled-coil, ANK repeat and PH domain-containing protein 2;Truncated cnt-1)
- ric-19 (Resistance to inhibitors of cholinesterase protein 19)
- sep-1 (Separin homolog sep-1)
- let-23 (Receptor tyrosine-protein kinase let-23;receptor protein-tyrosine kinase)
- pugs-5 (Protein upregulated in glial subsets pugs-5)
- vps-45 (Vacuolar protein sorting-associated protein 45)
- rab-39 (Ras-related protein rab-39)
- cccp-1 (CARD domain-containing protein)
- rme-6 (Receptor-mediated endocytosis protein 6)
- rab-11.1 (Ras-related protein rab-11.1)
- tbc-2 (PH domain-containing protein)
- apl-1 (Amyloid-beta-like protein)
- rep-1 (Rab proteins geranylgeranyltransferase component A 1)
- exoc-8 (Exocyst component Exo84 C-terminal domain-containing protein;PH domain-containing protein)
- rpm-1 (E3 ubiquitin-protein ligase rpm-1)
- unc-10 (Rab-3-interacting molecule unc-10)
- exoc-7 (Exocyst complex component 7)
- rab-6.1 (Ras-related protein rab-6.1)
- rack-1 (Small ribosomal subunit protein RACK1)
- rab-10 (Ras-related protein Rab-10)
- cav-1 (Caveolin;Caveolin-1)
- sorf-2 (Suppressor of organelle fusion 2)
- tub-1 (Tubby protein homolog 1)
- mef-2 (MEF2 transcription factor homolog)
- amph-1 (Amphiphysin)
- rbf-1 (Rabphilin-1)
- ctbp-1 (C-terminal-binding protein 1)
- atg-9 (Autophagy-related protein 9)
